dna polymerase binding
Homo sapiens, Harmonizome dataset GO Molecular Function Annotations

Interacting selectively and non-covalently with a DNA polymerase. (Gene Ontology, GO_0070182)

Link: http://amigo.geneontology.org/amigo/term/GO:0070182
Set type: molecular function
Association: gene-molecular function associations from curated gene annotations
Measurement: association by literature curation

Genes (8):
ACD, CDK2AP1, FANCD2, FANCI, LONP1, PCNA, RAD51, SMARCA4
